Organism: Caenorhabditis elegans
Source: Alliance of Genome Resources disease annotations
Evidence codes: IEA electronic annotation

Associated genes (1):
- egl-15 (Myoblast growth factor receptor egl-15;receptor protein-tyrosine kinase): implicated via orthology, IEA based on FGFR1 (Hsa)

Disease: osteoglophonic dysplasia
An osteochondrodysplasia characterized by rhizomelic dwarfism, craniosynostosis, prominent supraorbital ridge, depressed nasal bridge, nonossifying bone lesions, and multiple unerupted teeth that has material basis in heterozygous missense mutation in the FGFR1 gene on chromosome 8p11.23.
Identifier: DOID:0111532
Synonyms: Fairbank-Keats syndrome; OGD; osteoglophonic dwarfism
Parent terms: is a autosomal dominant disease; is a osteochondrodysplasia
